glioma
Homo sapiens, Harmonizome dataset KEGG Pathways

A primary or metastatic malignant neoplasm involving the brain or spinal cord. Representative examples include anaplastic astrocytoma, glioblastoma, anaplastic (malignant) meningioma, lymphoma, and metastatic carcinoma from another anatomic site.. Benign and malignant central nervous system neoplasms derived from glial cells (i.e., astrocytes, oligodendrocytes, and ependymocytes). Astrocytes may give rise to astrocytomas ( ASTROCYTOMA) or glioblastoma multiforme (see GLIOBLASTOMA). Oligodendrocytes give rise to oligodendrogliomas ( OLIGODENDROGLIOMA) and ependymocytes may undergo transformation to become EPENDYMOMA; CHOROID PLEXUS NEOPLASMS; or colloid cysts of the third ventricle (MeSH). (Experimental Factor Ontology, EFO_0000326)

Link: http://www.genome.jp/kegg/pathway/hsa/hsa05214.html
Set type: pathway
Association: protein-pathway associations from curated pathways
Measurement: association by literature curation

Genes (62):
AKT1, AKT2, AKT3, ARAF, BRAF, CALM1, CALM2, CALM3, CALML3, CALML6, CAMK2A, CAMK2B, CAMK2D, CAMK2G, CCND1, CDK4, CDK6, CDKN1A, CDKN2A, E2F1, E2F2, E2F3, EGF, EGFR, GRB2,
HRAS, IGF1, IGF1R, KRAS, MAP2K1, MAP2K2, MAPK1, MAPK3, MDM2, NRAS, PDGFA, PDGFB, PDGFRA, PDGFRB, PIK3CA, PIK3CB, PIK3CD, PIK3CG, PIK3R1, PIK3R2, PIK3R3, PIK3R5, PLCG1, PLCG2, PRKCA,
PRKCG, PTEN, RAF1, RB1, SHC1, SHC2, SHC3, SHC4, SOS1, SOS2, TGFA, TP53
